# endometritis

Organism: Mus musculus
Source: Alliance of Genome Resources disease annotations
Evidence codes: IEA electronic annotation

An endometrial disease that is characterized by inflammation of the endometrium.

Associated genes (5):
- Casp3 (caspase 3): marker via orthology, IEA based on Casp3 (Rno)
- Casp9 (caspase 9): marker via orthology, IEA based on Casp9 (Rno)
- Casp6 (caspase 6): marker via orthology, IEA based on Casp6 (Rno)
- Casp7 (caspase 7): marker via orthology, IEA based on Casp7 (Rno)
- Il1a (interleukin 1 alpha): marker via orthology, IEA based on Il1a (Rno)

Identifier: DOID:1002
Synonyms: endomyometritis
Parent terms: is a pelvic inflammatory disease; is a endometrial disease; is a uterine disease
